SHP099
Homo sapiens, DGIdb

Targets (8):
- EML4 (EMAP like 4): JAX-CKB
- ALK (ALK receptor tyrosine kinase): JAX-CKB
- NRAS (NRAS proto-oncogene, GTPase): JAX-CKB
- JAK1 (Janus kinase 1): JAX-CKB
- FLT3 (fms related receptor tyrosine kinase 3): JAX-CKB
- JAK2 (Janus kinase 2): JAX-CKB
- FGFR2 (fibroblast growth factor receptor 2): JAX-CKB
- BRAF (B-Raf proto-oncogene, serine/threonine kinase): JAX-CKB
